# PMC5259899-13287 2016 455 MOESM2 ESM.xlsx-Up-regulated-Unnamed 5

Organism: Homo sapiens
Source: Enrichr library Rummagene signatures
Set type: gene sets mined from supplementary tables of open-access papers
Resource: https://rummagene.com/

Labelled up (299):
ACACA ACAP3 ACTL10 ACTR1B ADAMTS3 ADGRG6 ADRB1 AFAP1L2 AGO3 AGO4 ALPK3 ALX4 AMER3 ANKRD52 ANXA2R APOBEC2 APOBEC3B APOBEC3D APOBEC3F APOBEC3G APOBEC3H ARHGAP10 ARHGAP31 ATAT1 ATP11A
ATP7A B3GNT5 BACH2 BCORL1 BIRC7 BMI1 BRICD5 C7 CA8 CAPNS2 CBFA2T2 CCDC126 CCDC150 CCDC60 CCND2 CCNO CD14 CD5 CDH11 CDKN1A CDX2 CES1 CES1P1 CES2 CFAP119
CFC1 CFC1B CHD3 CLCC1 CLK3 COL13A1 COL6A2 COMMD3-BMI1 CRACD CUEDC1 CYP21A1P CYP21A2 CYP2D6 CYP2D7 CYP51A1 CYP7B1 DACT1 DAZAP2 DDIT3 DDR2 DHCR7 DKK1 DLC1 DNAAF8 DOK6
EBF4 EEIG2 EEPD1 EFEMP1 EMILIN2 EPB41L3 EPHA5 EVX1 FAM174A FASN FBXL4 FGF9 FMOD FNIP1 FOXD4 FOXD4L1 FOXD4L3 FOXD4L4 FOXD4L5 FOXD4L6 FSCN1 FURIN GARIN5B GATA2 GATA4
GATA5 GDPD3 GGH GGT1 GGT2P GGT3P GGTLC1 GGTLC2 GGTLC3 GIP GPSM1 GRK4 GSTM3 GYS1 HECW2 HEY1 HEY2 HHIPL2 HMX1 HOMEZ HOOK3 HOXA9 HOXB2 HOXB3 HOXB4
HOXB6 HOXB7 HOXC6 HOXC8 HRC HRH4 HUNK HYAL1 ID4 IER5L IFI27 IFI27L1 IFI27L2 IFT57 INPP5E INSIG1 ITPRID2 ITPRIPL2 JAKMIP2 KAZN KCTD13 KLF6 KLHDC10 KLHL11 KLHL29
KMT5A KREMEN1 KRT40 LEF1 LHFPL2 LNPK LPIN1 LRIT3 LRMDA LURAP1L LY6G6C LYST MACROD1 MAOA MAP3K20 MATCAP2 MBTPS2 MCC MID2 MIDEAS MPIG6B MPO MPP1 MSX1 MTMR4
MYH6 MYH7 MYO1D N4BP2L1 NAIP NCAM1 NDUFAF3 NEU1 NFKBIZ NOG NOX3 NSDHL NUAK1 NXPE2 OPRD1 OR10AD1 P4HA1 P4HA2 PCDH17 PCDHB11 PCDHB12 PCDHB13 PCDHB16 PCDHB3 PCDHB8
PCDHGB8P PDGFRB PDLIM4 PDP2 PDZRN3 PDZRN4 PEX6 PGF PITX1 POLG PRICKLE3 PRSS12 PRSS23 PTCH1 PYGO1 RAB31 RAB32 RANBP2 RILPL1 RIMBP3 RIMBP3B RIMBP3C RIPOR1 RNASEK RNF145
RNF217 RNF43 RNF6 RP9 SAMD11 SCAPER SCD SELENBP1 SELENOO SGCG SLC25A27 SLC29A2 SLC35F6 SLC35G3 SLC35G4 SLC35G5 SLC35G6 SLC39A4 SLC8A3 SLCO2A1 SLITRK5 SMAD9 SMYD2 SNAI2 SNX20
SP6 SP7 SPACDR SPTLC3 SSTR4 STRA6 STT3B STX3 SUN3 SUSD1 SYNE4 SYT15 SYT15B TBX18 TBX3 TBX4 TCEA3 THBD THPO TMTC4 TNFAIP3 TNFSF12 TNFSF12-TNFSF13 TRIL TRIM17
TRIM69 TSHZ1 TTPA TUSC1 TXNRD3 UAP1L1 UNC13C WNT5A WNT5B ZAP70 ZFP2 ZNF276 ZNF454 ZNF486 ZNF506 ZNF516 ZNF679 ZNF711 ZNF722 ZNF735 ZNF771 ZNF831 ZNRF3 ZSWIM6

Study: PMC5259899
